# cell outer membrane

Organism: Homo sapiens
Source: Harmonizome dataset COMPARTMENTS Text-mining Protein Localization Evidence Scores
Set type: cellular component
Association: protein-cellular component associations from automated text-mining of biomedical literature
Measurement: association by text-mining

A lipid bilayer that forms the outermost membrane of the cell envelope; enriched in polysaccharide and protein; the outer leaflet of the membrane contains specific lipopolysaccharide structures. (Gene Ontology, GO_0009279)

Genes (11):
ST13 SNRNP40 CAPNS1 NGFR ADSL VDAC1 MGAT4C PYGB PYGL PYGM TSPO
